Organism: Homo sapiens
Source: Harmonizome dataset GeneRIF Biological Term Annotations
Set type: biological term
Association: gene-biological term associations from literature-supported statements describing functions of genes
Measurement: association by literature curation

Genes (9):
CHCHD6, IBA57, IMMT, ISCA1, ISCA2, ROMO1, SAMM50, SLC8A1, TMEM70

Gene set: cristae
Any of the inward folds of the mitochondrial inner membrane. Their number, extent, and shape differ in mitochondria from different tissues and organisms. They appear to be devices for increasing the surface area of the mitochondrial inner membrane, where the enzymes of electron transport and oxidative phosphorylation are found. Their shape can vary with the respiratory state of the mitochondria. (Gene Ontology, GO_0030061)
